Gene set: short radius
Species: Mus musculus (genes given as human orthologs)
Database: Harmonizome dataset MPO Gene-Phenotype Associations
Description: Underdevelopment of the radius. (Human Phenotype Ontology, HP_0002984)
Link: http://www.informatics.jax.org/searches/Phat.cgi?id=MP:0004355
Set type: phenotype
Association: gene-phenotype associations from phenotyping studies of knockout mice
Measurement: association by various assays depending on phenotype

Genes (36):
BPNT2, CHKB, COL2A1, EGR2, EVC, EVC2, EVX2, FBN1, FGF18, FGF9, FOXC1, GDF5, GLI2, GLI3, HOXA11, HOXD13, IFT172, LNPK, NABP2, NPR2, OFD1, PAPPA2, PDS5B, PHEX, PKDCC,
POSTN, PRRX1, PTHLH, ROR2, RPL38, SFRP2, SHH, TBX15, TGFB2, VKORC1, WNT5A
